GO term: peroxiredoxin activity
Species: Candidozyma auris
Database: Gene Ontology annotations
Description: Catalysis of the reaction: [protein]-dithol + ROOH = [protein]-disulfide + H2O + ROH.
Identifier: GO:0051920
Synonyms: PRDX activity; Prx activity
Parent terms: is a peroxidase activity
Child terms with annotated genes: thioredoxin-dependent peroxiredoxin activity (5)
Aspect: molecular function
Evidence codes: IEA electronic annotation

Genes annotated directly: enables, IEA (5):
CJI97_003511, B9J08_003437, CJI97_000647, B9J08_001106, CJI97_001500

Further genes annotated to more specific terms (5):
B9J08_000645, B9J08_002143, B9J08_003442, B9J08_004003, B9J08_004518
